# acai dawn

Organism: Homo sapiens
Source: Enrichr library Enrichr Users Contributed Lists 2020
Set type: gene lists contributed by users
Resource: https://maayanlab.cloud/Enrichr

Genes (290):
AADACL3, ABL1, ACAD8, ACADSB, ACTC1, ACTN2, ACTR3B, ADAM15, ADAM8, AIF1L, AKT2, ALMS1, ANAPC1, ANP32A, ANP32CP, ARHGEF28, ARPC5L, ASIC3, ATG12, ATG16L1, ATM, ATP11A, ATXN2, ATXN3, AUP1,
AVIL, BBS5, BCL6B, BNIPL, BRD1, C1D, C1QTNF2, C2CD3, CAPRIN1, CBR1, CCDC80, CD8A, CDH1, CDH2, CDKN2AIP, CDRT4, CENPA, CENPC, CEP128, CEP350, CEP76, CEP85, CEP89, CERS2, CFI,
CHL1, CHRNA2, CLTC, CNOT6, COG5, COL4A2, COL9A1, COQ6, CRELD2, CST3, CUL9, CWF19L2, CYP2S1, DAB1, DCTN1, DCUN1D5, DHRS2, DLL4, DNAH5, DNAJC24, DNAJC7, DNM1L, DOCK8, DPCD, DRG2,
DSC1, DSTYK, DUSP16, DUSP22, DYNC1I1, EEFSEC, EIF2B4, EOGT, EPHA8, ERC1, ESF1, ESR2, ETFA, EXT2, EZR, F2RL2, FAM228A, FANCA, FARSA, FDX1, FIS1, FMNL2, FRG1, FSTL5, FUBP1,
GAK, GALNT12, GALNT14, GALNTL6, GFPT1, GLIS3, GNAI2, GPR63, GRB2, HADH, HADHB, HEXB, HGSNAT, HK1, HOOK3, HSD17B11, HSP90AA1, HSP90AA4P, HSPA8, IFT80, IL17RD, INPP5B, INPP5E, IRF6, ISOC1,
ISY1, ISY1-RAB43, ITGA11, IVNS1ABP, KALRN, KAZALD1, KCNH6, KCTD9, KIF18A, KIF1B, KLF6, KLHDC7A, KNTC1, KRT18, L3MBTL1, LEMD2, LGI4, LHFPL2, LIG1, LIN9, LRP5, LTBP1, LTBP3, LXN, MACROD1,
MAP3K7, MAPK14, MAST3, MAX, MBTPS2, MDGA2, MEA1, METTL17, MGAT5, MGST3, MROH7, MSH6, MTMR7, MTUS2, MYH3, MYOM1, NAT9, NCAPD2, NDUFAF6, NDUFB5, NDUFS6, NFX1, NOD2, NOP9, NPRL3,
NRSN2, NUDT9, NVL, OSBPL9, P4HA3, PDZD2, PES1, PEX1, PIBF1, PITPNC1, PITPNM1, PLAC8, PLK4, POLK, POLL, POSTN, PPP6R2, PRR13, PSMD8, PSME4, PTPN14, PTPN21, QSER1, RAD51, RANGAP1,
RB1, RBFOX3, RHBDD1, RHOJ, RNFT1, RYR3, SACK1D, SCAND1, SDHC, SEMA4G, SERINC2, SERPINE1, SGK1, SLC12A6, SLC25A16, SLC25A23, SLC25A30, SLC25A5, SLC27A1, SLC35F2, SMOC2, SMYD3, SNRPC, SOAT2, SPATA20,
SPOCK3, SPTLC1, SREBF1, SRGAP1, SRI, STX1B, SUMF1, TACC1, TACC2, TALDO1, TAX1BP1, TBC1D12, TFAM, TIAM2, TMC4, TMC6, TMEM214, TMEM45A, TNFRSF25, TPM1, TRAPPC9, TSC22D1, TSHR, TSHZ2, TSPYL2,
TTC1, TTC21B, TTC39C, UBE2F, UBE2H, UBE2Q2, UNG, UPF1, UQCRQ, URI1, USH1C, USP20, USP4, USP9Y, UVRAG, VAMP1, VAPA, VAPB, VCL, VDAC3, VPS13A, VPS29, VPS33A, VPS35, VPS36,
VPS9D1, WDR36, WDR72, WRAP73, XPNPEP3, XRN1, YTHDC2, ZBTB16, ZBTB46, ZC2HC1A, ZC3H3, ZDHHC12, ZNF263, ZNF277, ZNF839
